Relations of Homo sapiens CFAP36 in curated interaction databases, through Pathway Commons

CFAP36 interacts with ABHD10 (DIP) [PMID 26455799]; ACBD5 (BioGRID) [PMID 34079125]; AIFM1 (DIP) [PMID 26455799]; ARL2 (IntAct/BioGRID) [PMID 28514442, 33961781, 35844135]; ARL2BP (DIP) [PMID 26455799]; ARL3 (IntAct/DIP/BioGRID) [PMID 26455799, 35844135]; BDH2 (IntAct/BioGRID) [PMID 28514442]; BRPF3 (BioGRID) [PMID 31753913]; CCDC6 (BioGRID) [PMID 35384245]; COX8A (BioGRID) [PMID 34079125]; DAZAP2 (IntAct) [PMID 32296183]; DNAAF9 (DIP) [PMID 26455799]; FAS (BioGRID) [PMID 34917906]; FCHSD2 (IntAct/BioGRID) [PMID 18654987]; HSPA1A (BioGRID) [PMID 32687490]; HSPA1B (BioGRID) [PMID 32687490]; HSPA7 (BioGRID) [PMID 32687490]; KCTD10 (IntAct/BioGRID) [PMID 28514442, 33961781]; MFN2 (BioGRID) [PMID 32877691]; NDN (IntAct/BioGRID) [PMID 32529326]; OSBPL11 (BioGRID) [PMID 33961781]; OSBPL9 (IntAct/BioGRID) [PMID 28514442, 33961781]; PCM1 (BioGRID) [PMID 35384245]; PDE6D (DIP) [PMID 26455799]; RAB43 (BioGRID) [PMID 35831314].
CFAP36 interacts with RAC1 (IntAct/BioGRID) [PMID 20936779]; RET (IntAct/BioGRID) [PMID 35384245]; RPL23 (DIP) [PMID 26455799]; RPS27A (DIP) [PMID 26455799]; SNTB2 (IntAct/BioGRID) [PMID 28514442, 33961781]; UBA52 (DIP) [PMID 26455799]; UBB (DIP) [PMID 26455799]; UBC (DIP/BioGRID) [PMID 26455799, 28190767]; UNC119 (DIP) [PMID 26455799]; UNC119B (DIP) [PMID 26455799]; WWP2 (BioGRID) [PMID 35331737]; YWHAB (DIP) [PMID 26455799]; YWHAG (DIP) [PMID 26455799]; YWHAH (DIP) [PMID 26455799]; YWHAQ (DIP) [PMID 26455799]; YWHAZ (DIP) [PMID 26455799].